Organism: Homo sapiens
Source: ChEA3 tissue library, osteoblast
Content: genes co-expressed with the factor in samples of this tissue

Co-expressed genes (300):
JUP, OR7E11P, EEF1A1, INPP5D, TUBB4A, NIPSNAP1, FMNL1, FAM163A, AIF1L, F11R, MRPL49, CASR, FOXA3, AHCY, ADSL, AC243790.1, EEF1G, QARS, RPS6KA1, GOT2, GRHL3, LPAR3, EFNA1, DENND1C, IMPDH2,
MRPS27, CADM4, GFRA3, NELFE, RUVBL1, GART, VPS33A, PSME1, HACL1, UCP2, PDE2A, HCK, MRPL38, RPL7A, UBB, NKX2-6, UBL7, KLHDC3, NELFCD, GTF3C5, RPS17P11, GATB, CAPG, TMEM215, HID1,
RPS3, DRG2, NLRP3, XXBAC-BPG181B23.6, CCL8, EIF4A1P10, TUFM, DMBT1, PLS1, NDUFV1, DEFA9P, GAPDH, RP11-544M22.13, UBD, DCTN2, CDK4, RSAD2, ACOD1, NUP88, RPS3A, CSTF1, ARRB2, UGT3A2, UQCRC1, RACK1,
ERAL1, AGBL5, EIF3D, MCRS1, SLFN13, ATPAF2, MLH1, CPNE1, ARAP2, CCL4, SHMT1, ETV4, ANAPC7, SLC25A3, CYP2S1, PLEKHB1, XAB2, MACROH2A1, DRD2, GPS1, UQCRC2, RASSF10, RBPMS2, PPP1CA, USP39,
FDFT1, ATG7, GSS, OASL, SENP3, RUVBL2, EIF4A1P2, RPS6, DEFA8P, SPINT1, XRCC6, SLC37A4, MCM2, ANKK1, USP18, EIF4A1, ZYG11A, LARGE2, GABRD, POLD2, SLC38A3, POC1A, IFNLR1, PSMD3, RTCB,
CCL2, RASGEF1C, CUEDC2, APEH, CYFIP2, EMID1, CCT4, PPY, TRAP1, UNG, MRPS18B, FIBP, HPCA, PHB2, CKMT1A, ABI3, TNIP1, SARS2, TK1, CNOT10, SINHCAF, SLC25A5, ALDH16A1, DNAJC18, MRPS2,
KYAT1, EXOSC2, PRIM2, PPIA, UTP4, IL20, RPSA, DRG1, STOX1, TECR, RP5-961K14.1, NPFFR2, ERI3, PSMD13, NUP93, CCT7, C12orf43, MFSD6L, CWF19L1, EDARADD, SUCLG1, METTL2A, OAS1, MYRF, CCNB1,
PRKCQ, KCTD14, NUP210, RPA2, MX1, RFC5, ST8SIA6, NIF3L1, TRUB2, MTHFD1, SPAG11A, WRAP53, FETUB, OAS2, CLPSL2, EFTUD2, PADI3, FSD1, CPSF3, GCK, PKM, INPP5J, IL1A, RPA1, ILRUN,
SMARCB1, CDT1, KCNAB3, NDUFA9, RAE1, HERC5, MAF1, SH3BP1, EIF3L, MICB, ACAD9, MICU1, COG4, MRPL37, TBL3, PRMT5, SALL2, HES7, TMSB10, SF3A3, ILF2, HDAC3, NOSIP, EBI3, NPRL2,
ALOX5, RAB39A, TMEM183A, CAMK1, PLSCR1, CPVL, CIDEA, CHEK2, MTMR8, TMEM106C, RP11-736N17.11, DDX28, RPL14, ECSIT, MTCH1, HSDL2, MACROH2A2, HMMR, SCN4B, IFIT1, PCIF1, RNF5, PRKAB1, GTPBP6, DIABLO,
CSNK2B, SNRPB, STX5, GINS4, MERTK, REEP2, USP44, CDC20, MTMR14, MCM5, GRK6, PRMT1, PIH1D1, INAVA, NEK2P2, SMPDL3B, PSMB9, IFIT3, CDK5RAP1, FN3KRP, UBA2, MYO5C, SNX17, JMJD7, COPS3,
SPANXA1, SPANXA2, PIANP, GPN1, LSM2, CYB5B, CLDN5, FANCG, XRCC3, HSD17B8, LRRC20, CXCL5, DENND2A, POLE3, COPS6, RPS7, FOXRED1, NUP85, RPL35, DERL3, ITPRIPL1, RTF2, IDH3B, ELAC2, C1QL4

Transcription factor: TP53 (tumor protein p53)
